Organism: Homo sapiens
Source: DISEASES (Jensen lab), knowledge channel; confidence from 1 to 5

Genes annotated directly: confidence 5, MedlinePlus (12):
TAP1, CARD11, TAPBP, FOXN1, TAP2, PIK3R1, PIK3CD, PGM3, PNP, LIG4, MAGT1, DCLRE1C

Genes annotated directly: confidence 5, MedlinePlus | confidence 4, UniProtKB-KW (9):
ADA, CIITA, IL2RG, IL7R, RAG1, RAG2, RFX5, RFXANK, RFXAP

Genes annotated directly: confidence 4, UniProtKB-KW (8):
AK2 BCL11B CD3D IKBKB JAK3 PRKDC PTPRC ZAP70

Term: combined immunodeficiency
A primary immunodeficiency disease that involves multiple components of the immune system.
Identifier: DOID:0111962
Parent terms: is a primary immunodeficiency disease
Child terms with annotated genes: severe combined immunodeficiency (24); combined T cell and B cell immunodeficiency (5)
